Set: NPY6R IDG GPCR ARCHS4 coexpression
Species: Homo sapiens
Database: Enrichr library ARCHS4 IDG Coexp
Set type: genes whose expression correlates most with the named gene across public RNA-seq samples
Resource: http://amp.pharm.mssm.edu/archs4

Genes (299):
MYLK2, KBTBD12, GPD1L, CAP2, SEMA6C, STYXL2, SORBS2, CSRP3, PRKG1, BTBD1, MYLK3, HNF4G, ATP2A2, CH17-472G23.4, CAND2, CYP2J2, MYBPC2, MYOZ3, MYO18A, ENO3, SMOC2, MSS51, AGL, DMD, SRL,
F8, SMCO1, MFN2, RP11-415I12.2, SAMD4A, TNNT2, UBR3, DUSP13B, SH3RF2, SYNPO2, PPP1R3A, RPL7P3, CLIC5, KIF1C, C10orf71, ABRA, SLC6A19, ESRRA, CACNA1S, CFL2, PYGM, LRRC66, KLHL30, PLN, TCEA3,
CACNG1, POPDC1, PRSS42P, SMYD1, SMTNL1, PHKA1, RBM24, OGDH, GOT1, MYBPC3, SYNPO2L, FBP2, YIPF7, ART3, LRRC30, SLC25A12, TRIM54, HSPB7, DDIT4L, SLN, WI2-1896O14.1, PPP1R12B, SCN5A, SCN4A, AC096949.1,
FXYD1, PEBP4, NEBL, TNNI3K, SI, LMCD1, PRKAG3, VGLL2, POPDC3, ENPEP, DHRS7C, STAC3, ANKRD1, ASB11, NMRK2, MB, SYPL2, MYH2, PDE4DIP, SPTB, ZBTB47, DUSP26, MYADML2, PGAM2, IP6K3,
AMPD1, ANKRD2, SLC5A1, STBD1, SYNPO, SNTA1, MYOM2, SLC25A4, TCAP, NRAP, MEP1B, MYO18B, ATP1B4, ART1, THBS4, RP11-766F14.2, PACSIN3, MYBPC1, SMPX, JPH2, SORBS1, NFE2L1, MLIP, IDI2, XIRP2,
SLC41A1, S100A1, PPP1R3C, MYO1A, TPM2, ADSS1, NNT, TACC2, MYF6, LRRC2, PPDPFL, FITM1, TRAK1, KLHL24, NKX2-5, RP11-451G4.2, TXLNB, YBX3, CA3, ALPK3, ACO2, RYR1, CAV3, FABP2, FILIP1,
ACTA1, TNNI1, MYOM1, FABP3, GBA3, ASB10, TMEM52, KLHL38, HSPB3, APOBEC2, NEB, RETREG1, SGCA, CRYAB, TRDN, NPPB, UNC45B, PGM1, OBSCN, TRIM63, CPO, PRSS45P, GYS1, LDHD, FSD2,
PLPP7, ASB2, SLC20A2, DUSP29, SLC7A9, DES, LAMA2, MYL2, COQ8A, NPPA, MYL3, FYCO1, MAP4, KLHL40, ASB15, RBM20, XPO4, PROB1, TNNI3, HHATL, FHL3, PFKM, ZYG11B, FILIP1L, RNF115,
KIF13A, TNNI2, PRKAA2, DMPK, SGCG, RPL3L, CMYA5, PKP2, MYPN, FLNC, SLMAP, HRC, DEFA6, MYOZ1, LRRC39, DCAF6, CKMT2, PRSS44P, MYH7B, JPH1, ADPRHL1, PPARGC1A, HJV, DUSP3, KLHL41,
ANKRD9, SHISA4, PFKFB1, XIRP1, SYNM, PDLIM5, TECRL, CAPN3, CORO6, TMEM38A, AGBL1, ASB5, FHOD3, NOS1, HSPB8, CASQ2, PDLIM3, MYL11, POPDC2, MYOM3, TNNC1, MYZAP, PGM5, TNNC2, ADCY5,
MYH7, CKM, TRIM72, NDUFS1, CLCA1, ACE2, CPT1B, PTP4A3, SLC4A3, COX6A2, SGCD, COX7A1, CASQ1, TTN, ITGB1BP2, SVIL, TNNT3, MYLK4, UCP3, MYL1, PERM1, SPEG, ZNF106, SMTNL2, ALPK2,
TNNT1, KLHL31, CTNNA3, NT5C1A, ANKRD23, LRRC14B, AC013461.1, NEXN, ATP2A1, SH3BGR, TMOD4, ACTN2, MEP1A, LDB3, FHL1, KCNJ12, HSPB6, RYR2, USP13, LMOD2, FBXO40, FBXO32, MYOT, RHOQ
